Organism: Saccharomyces cerevisiae S288C
Source: Gene Ontology annotations
Aspect: biological process
Evidence codes: IDA direct assay; IMP mutant phenotype

Genes annotated directly (12):
- ASK1 (Ask1p): involved in, IDA PMID:15664196
- BIM1 (microtubule-binding protein BIM1): involved in, IDA PMID:20392838
- DAD1 (Dad1p): involved in, IDA PMID:15664196
- DAD2 (Dad2p): involved in, IDA PMID:15664196
- DAD3 (Dad3p): involved in, IDA PMID:15664196
- DAD4 (Dad4p): involved in, IDA PMID:15664196
- DAM1 (Dam1p): involved in, IDA PMID:15664196
- DUO1 (Duo1p): involved in, IDA PMID:15664196
- HSK3 (Hsk3p): involved in, IDA PMID:15664196
- NAP1 (histone chaperone NAP1): involved in, IMP PMID:7622567
- SPC19 (Spc19p): involved in, IDA PMID:15664196
- SPC34 (Spc34p): involved in, IDA PMID:15664196

Further genes annotated to more specific terms (1):
- SPC110 (Spc110p)

GO term: positive regulation of microtubule polymerization
Any process that activates or increases the frequency, rate or extent of microtubule polymerization.
Identifier: GO:0031116
Synonyms: up regulation of microtubule polymerization; up-regulation of microtubule polymerization; upregulation of microtubule polymerization
Parent terms: is a positive regulation of microtubule polymerization or depolymerization; is a regulation of microtubule polymerization; is a positive regulation of protein polymerization; is a positive regulation of supramolecular fiber organization
Regulates: positively regulates microtubule polymerization
Child terms with annotated genes: positive regulation of microtubule nucleation (1)
